Organism: Homo sapiens
Source: ChEA3 tissue library, all tissues
Content: genes co-expressed with the factor in samples of this tissue

Co-expressed genes (300):
GPA33, MISP, ANPEP, CDH17, KRT20, ST14, CLCA1, PHGR1, MYO1A, LGALS4, AOC1, BTNL3, CDX1, CLRN3, MYO1D, MEP1A, PRR15L, CDHR5, MOGAT2, GUCY2C, NHERF4, CDX2, ENTPD8, BTNL8, GUCA2A,
CES2, ADAMDEC1, TSPAN8, TMIGD1, CHP2, CDHR2, ISX, ZG16, MUC13, HSD11B2, SLC5A1, TMBIM1, ACE, SDCBP2, ACSL5, EPS8L3, SI, PLCB3, SLC6A19, AMN, MAPK13, LRP10, TMEM54, PLS1, DEFA6,
SLC13A2, XPNPEP2, MVP, GNA11, MALL, ACE2, EPCAM, DGAT1, FABP2, FUT3, DMBT1, TMEM127, DPEP1, NBL1, SERINC2, PPP1R14D, CDC42EP5, SLC10A2, SPINT1, SQOR, DEFA5, SLC26A3, GBA3, FCGBP, OLFM4,
MUC17, ENPEP, PRSS8, CLDN7, GUCA2B, FAM3D, MTMR11, APOBEC1, ALDOB, PRAP1, IGHA2, SECTM1, SLC7A9, SLC39A5, MEP1B, MGAM, CPO, CANT1, ATP8B1, TM4SF20, USH1C, ANXA11, MGAT4B, RBP2, GGT6,
CCL25, DHRS11, HHLA2, B3GNT3, C11orf86, ITLN2, BCL3, PLA2G2A, MGAT1, SLC15A1, POF1B, PTPRH, SLC36A1, SLC9A3, REG3A, CLDN23, CYP4F12, TMEM253, FABP1, ZDHHC5, HNF4G, CXCL16, TDP2, ELMO3, MUC3A,
KLF5, PLB1, SPINK4, VILL, BAIAP2L2, VIL1, CBLC, NAALADL1, SELENOP, CCL15-CCL14, ESRRA, CASP5, RETNLB, TUBAL3, REG4, CREB3L3, FABP6, SLC46A3, VASP, MAOA, UGT2B17, IL13RA1, LAD1, TNFRSF1A, CTSZ,
ST6GALNAC1, VIPR1, SLC23A1, SLC51B, ADTRP, LASP1, LRRC66, MST1R, TFF3, LAMP1, SBNO2, PRKCD, STAT6, C17orf78, MYO7B, ITLN1, CHMP4B, FURIN, MAN2B1, FXYD3, CD68, MGAM2, MALRD1, CLCA4, RPS6KA1,
TRIM31, GRN, KCNQ1, TMEM238L, ALPI, PKP3, CDKN2B, CPT1A, TNIP1, MYH14, LGALS3, MTTP, B3GALT5, SLC9A1, METRNL, APOA4, TJP3, FCGRT, IL22RA1, NLRP6, ANO9, CEACAM5, IGHA1, NUCB1, LYPD8,
TAP1, CTSA, DNM2, GBP3, PLEKHO2, ELF4, NXPE4, SLC43A2, TEP1, SRC, GPR15LG, FAM3B, SLC15A3, NR1I2, TNFRSF14, CTSD, FBP1, SLC5A12, PCDHGA10, CGN, PPARD, ADGRG7, SLC7A7, PBLD, RXRA,
INAVA, MAPKAPK2, IFNGR2, LIMA1, GK, SLAMF8, KHK, FOSL2, EPS8L2, RELB, SDF4, CLDN4, PTAFR, AKR7A3, DGKQ, PCK2, BCL2L15, CLDN15, PLEKHG6, SH3BP1, SIRPA, JUP, NIBAN2, NHSL3, TYMP,
CAPN1, EFHD2, ARHGEF16, GAK, LRRC19, IGHV3-74, CAPN5, GALNT3, PPP1R18, CCR1, SUSD6, TMEM45B, HLA-DRB1, APOBR, MYO5B, TBC1D2, TICAM1, SCAMP2, TCIRG1, STAT3, MMP14, C3AR1, HEPH, CEBPB, LGALS9,
PIGR, S100A11, SLC67A1, PLXNB2, ZC3H12A, EHBP1L1, GCNT3, NFKB2, HKDC1, CORO1B, CEACAM1, IL10RB, TRIM25, LGALS2, CDH1, VPS37C, COXFA4L3, GMDS, HLA-A, SLC26A2, DPP4, TGOLN2, SLC8B1, PILRA, C1QC

Transcription factor: VDR (vitamin D receptor)
